Organism: Danio rerio
Source: Gene Ontology annotations
Aspect: molecular function
Evidence codes: ISS sequence or structural similarity

Genes annotated directly (2):
- fitm1l (fat storage inducing transmembrane protein 1, like): enables, ISS
- fitm2 (fat storage inducing transmembrane protein 2): enables, ISS

GO term: triglyceride binding
Binding to a triester of glycerol.
Identifier: GO:0017129
Synonyms: triacylglycerol binding
Parent terms: is a lipid binding
